# excitatory synapse pruning

Organism: Homo sapiens
Source: Gene Ontology annotations
Aspect: biological process
Evidence codes: IEA electronic annotation; ISS sequence or structural similarity

The disaggregation of an excitatory synapse into its constituent components.

Genes annotated directly (1):
- TREM2 (triggering receptor expressed on myeloid cells 2): involved in, ISS (occurs in hippocampal neuron); IEA

Identifier: GO:1905805
Parent terms: is a synapse pruning
